Organism: Mus musculus
Source: Gene Ontology annotations
Aspect: cellular component
Evidence codes: ISO sequence orthology

Genes annotated directly (2):
- Gnptab (N-acetylglucosamine-1-phosphate transferase, alpha and beta subunits): part of, ISO
- Gnptg (N-acetylglucosamine-1-phosphotransferase, gamma subunit): part of, ISO

GO term: UDP-N-acetylglucosamine-lysosomal-enzyme N-acetylglucosaminephosphotransferase complex
A protein complex that possesses UDP-N-acetylglucosamine-lysosomal-enzyme N-acetylglucosaminephosphotransferase activity; the bovine complex contains disulfide-linked homodimers of 166- and 51-kDa subunits and two identical, noncovalently associated 56-kDa subunits.
Identifier: GO:0070622
Synonyms: UDP-N-acetylglucosamine:lysosomal-enzyme N-acetylglucosamine-1-phosphotransferase complex
Parent terms: is a transferase complex, transferring phosphorus-containing groups; part of lysosome
